# Adipogenesis

Organism: Homo sapiens
Source: Harmonizome dataset WikiPathways Pathways 2024
Set type: pathway
Association: protein-pathway associations from curated pathways
Measurement: association by literature curation

Genes (131):
- ADIPOQ (adiponectin, C1Q and collagen domain containing)
- AGPAT2 (1-acylglycerol-3-phosphate O-acyltransferase 2)
- AGT (angiotensinogen)
- AHR (aryl hydrocarbon receptor)
- ASIP (agouti signaling protein)
- BMP1 (bone morphogenetic protein 1)
- BMP2 (bone morphogenetic protein 2)
- BMP3 (bone morphogenetic protein 3)
- BMP4 (bone morphogenetic protein 4)
- BORCS8-MEF2B (BORCS8-MEF2B readthrough)
- BSCL2 (BSCL2 lipid droplet biogenesis associated, seipin)
- CDKN1A (cyclin dependent kinase inhibitor 1A)
- CEBPA (CCAAT enhancer binding protein alpha)
- CEBPB (CCAAT enhancer binding protein beta)
- CEBPD (CCAAT enhancer binding protein delta)
- CELF1 (CUGBP Elav-like family member 1)
- CFD (complement factor D)
- CISD1 (CDGSH iron sulfur domain 1)
- CNTFR (ciliary neurotrophic factor receptor)
- CREB1 (cAMP responsive element binding protein 1)
- CTNNB1 (catenin beta 1)
- CYP26A1 (cytochrome P450 family 26 subfamily A member 1)
- CYP26B1 (cytochrome P450 family 26 subfamily B member 1)
- DDIT3 (DNA damage inducible transcript 3)
- DLK1 (delta like non-canonical Notch ligand 1)
- DVL1 (dishevelled segment polarity protein 1)
- E2F1 (E2F transcription factor 1)
- E2F4 (E2F transcription factor 4)
- EBF1 (EBF transcription factor 1)
- EGR2 (early growth response 2)
- EPAS1 (endothelial PAS domain protein 1)
- FAS (Fas cell surface death receptor)
- FOXC2 (forkhead box C2)
- FOXO1 (forkhead box O1)
- FRZB (frizzled related protein)
- FZD1 (frizzled class receptor 1)
- GADD45A (growth arrest and DNA damage inducible alpha)
- GADD45B (growth arrest and DNA damage inducible beta)
- GATA2 (GATA binding protein 2)
- GATA3 (GATA binding protein 3)
- GATA4 (GATA binding protein 4)
- GDF10 (growth differentiation factor 10)
- GH1 (growth hormone 1)
- GTF3A (general transcription factor IIIA)
- HIF1A (hypoxia inducible factor 1 subunit alpha)
- HMGA1 (high mobility group AT-hook 1)
- HNF1A (HNF1 homeobox A)
- ID3 (inhibitor of DNA binding 3)
- IGF1 (insulin like growth factor 1)
- IL6 (interleukin 6)
- IL6ST (interleukin 6 cytokine family signal transducer)
- INS (insulin)
- IRS1 (insulin receptor substrate 1)
- IRS2 (insulin receptor substrate 2)
- IRS4 (insulin receptor substrate 4)
- KLF15 (KLF transcription factor 15)
- KLF5 (KLF transcription factor 5)
- KLF6 (KLF transcription factor 6)
- KLF7 (KLF transcription factor 7)
- LEP (leptin)
- LIF (LIF interleukin 6 family cytokine)
- LIFR (LIF receptor subunit alpha)
- LIPE (lipase E, hormone sensitive type)
- LMNA (lamin A/C)
- LPIN1 (lipin 1)
- LPIN2 (lipin 2)
- LPIN3 (lipin 3)
- LPL (lipoprotein lipase)
- MBNL1 (muscleblind like splicing regulator 1)
- MEF2A (myocyte enhancer factor 2A)
- MEF2B (myocyte enhancer factor 2B)
- MEF2C (myocyte enhancer factor 2C)
- MEF2D (myocyte enhancer factor 2D)
- MIF (macrophage migration inhibitory factor)
- MIXL1 (Mix paired-like homeobox)
- NAMPT (nicotinamide phosphoribosyltransferase)
- NCOA1 (nuclear receptor coactivator 1)
- NCOA2 (nuclear receptor coactivator 2)
- NCOR1 (nuclear receptor corepressor 1)
- NCOR2 (nuclear receptor corepressor 2)
- NDN (necdin, MAGE family member)
- NR1H3 (nuclear receptor subfamily 1 group H member 3)
- NR2F1 (nuclear receptor subfamily 2 group F member 1)
- NR3C1 (nuclear receptor subfamily 3 group C member 1)
- NRIP1 (nuclear receptor interacting protein 1)
- OSM (oncostatin M)
- PCK1 (phosphoenolpyruvate carboxykinase 1)
- PCK2 (phosphoenolpyruvate carboxykinase 2, mitochondrial)
- PLIN1 (perilipin 1)
- PLIN2 (perilipin 2)
- PNPLA3 (patatin like domain 3, 1-acylglycerol-3-phosphate O-acyltransferase)
- PPARA (peroxisome proliferator activated receptor alpha)
- PPARD (peroxisome proliferator activated receptor delta)
- PPARG (peroxisome proliferator activated receptor gamma)
- PPARGC1A (PPARG coactivator 1 alpha)
- PRLR (prolactin receptor)
- PTGIS (prostaglandin I2 synthase)
- RARA (retinoic acid receptor alpha)
- RB1 (RB transcriptional corepressor 1)
- RBL1 (RB transcriptional corepressor like 1)
- RBL2 (RB transcriptional corepressor like 2)
- RETN (resistin)
- RORA (RAR related orphan receptor A)
- RXRA (retinoid X receptor alpha)
- RXRG (retinoid X receptor gamma)
- SCD (stearoyl-CoA desaturase)
- SERPINE1 (serpin family E member 1)
- SFRP4 (secreted frizzled related protein 4)
- SLC2A4 (solute carrier family 2 member 4)
- SMAD3 (SMAD family member 3)
- SOCS1 (suppressor of cytokine signaling 1)
- SOCS3 (suppressor of cytokine signaling 3)
- SP1 (Sp1 transcription factor)
- SPOCK1 (SPARC (osteonectin), cwcv and kazal like domains proteoglycan 1)
- SREBF1 (sterol regulatory element binding transcription factor 1)
- STAT1 (signal transducer and activator of transcription 1)
- STAT2 (signal transducer and activator of transcription 2)
- STAT3 (signal transducer and activator of transcription 3)
- STAT5A (signal transducer and activator of transcription 5A)
- STAT5B (signal transducer and activator of transcription 5B)
- STAT6 (signal transducer and activator of transcription 6)
- TGFB1 (transforming growth factor beta 1)
- TNF (tumor necrosis factor)
- TRIB3 (tribbles pseudokinase 3)
- TWIST1 (twist family bHLH transcription factor 1)
- UCP1 (uncoupling protein 1)
- WNT1 (Wnt family member 1)
- WNT10B (Wnt family member 10B)
- WNT5B (Wnt family member 5B)
- WWTR1 (WW domain containing transcription regulator 1)
- ZMPSTE24 (zinc metallopeptidase STE24)

Link: https://www.wikipathways.org/pathways/WP236.html
